Gene list: guca1a
Organism: Homo sapiens
Source: Harmonizome dataset GeneRIF Biological Term Annotations
Set type: biological term
Association: gene-biological term associations from literature-supported statements describing functions of genes
Measurement: association by literature curation
guanylate cyclase activator 1A (retina). This gene plays a role in the recovery of retinal photoreceptors from photobleaching. In the recovery phase, the phototransduction messeneger cGMP is replenished by retinal guanylyl cyclase-1 (GC1). GC1 is activated by decreasing Ca(2+) concentrations following photobleaching. The protein encoded by this gene, guanylyl cyclase activating protein 1 (GCAP1), mediates the sensitivity of GC1 to Ca(2+) concentrations. GCAP1 promotes activity of GC1 at low Ca(2+) concentrations and inhibits GC1 activity at high Ca(2+) concentrations. Mutations in this gene cause autosomal dominant cone dystrophy (COD3); a disease characterized by reduced visual acuity associated with progressive loss of color vision. Mutations in this gene prohibit the inactivation of RetGC1 at high Ca(2+) concentrations; causing the constitutive activation of RetGC1 and, presumably, increased cell death. This gene is expressed in retina and spermatagonia. [provided by RefSeq, Feb 2009] (NCBI Entrez Gene Database, 2978)

Genes (2):
GUCA1A, GUCY2D
